microRNA set: peptidyl-tyrosine phosphorylation (GO:0018108)
Species: Homo sapiens
Database: miEAA, GO Annotations indirect mature

microRNAs (818):
hsa-miR-483-5p, hsa-miR-198, hsa-miR-4796-3p, hsa-miR-656-3p, hsa-miR-199b-5p, hsa-miR-4487, hsa-miR-1253, hsa-miR-548e-3p, hsa-miR-620, hsa-miR-4790-3p, hsa-miR-1193, hsa-miR-302a-5p, hsa-miR-6133, hsa-miR-4279, hsa-miR-129-1-3p, hsa-miR-3179, hsa-miR-6802-5p, hsa-miR-6849-3p, hsa-miR-4471, hsa-miR-150-5p, hsa-miR-8059, hsa-miR-143-3p, hsa-miR-920, hsa-miR-214-3p, hsa-miR-6817-3p,
hsa-miR-1248, hsa-miR-8073, hsa-miR-455-5p, hsa-miR-4270, hsa-miR-215-5p, hsa-miR-4483, hsa-miR-548g-3p, hsa-miR-8085, hsa-miR-6883-5p, hsa-miR-605-5p, hsa-miR-4766-5p, hsa-miR-5011-5p, hsa-miR-3152-3p, hsa-miR-5580-3p, hsa-miR-185-3p, hsa-miR-548at-3p, hsa-miR-625-5p, hsa-miR-497-5p, hsa-miR-29b-1-5p, hsa-miR-4779, hsa-miR-520a-3p, hsa-miR-583, hsa-miR-509-5p, hsa-miR-1236-3p, hsa-miR-1293,
hsa-miR-519b-3p, hsa-miR-432-3p, hsa-miR-361-5p, hsa-miR-203a-3p, hsa-miR-552-3p, hsa-miR-302e, hsa-miR-548c-3p, hsa-miR-634, hsa-miR-509-3-5p, hsa-miR-504-5p, hsa-miR-30c-2-3p, hsa-miR-3928-3p, hsa-miR-574-3p, hsa-miR-3658, hsa-miR-146b-5p, hsa-miR-7156-3p, hsa-miR-5698, hsa-miR-548aj-3p, hsa-miR-2276-5p, hsa-miR-6856-5p, hsa-miR-631, hsa-miR-152-3p, hsa-let-7g-5p, hsa-miR-6874-5p, hsa-miR-559,
hsa-miR-30a-5p, hsa-miR-548aq-3p, hsa-miR-3921, hsa-miR-8069, hsa-miR-744-5p, hsa-miR-331-3p, hsa-miR-7156-5p, hsa-miR-491-5p, hsa-miR-466, hsa-miR-6746-5p, hsa-miR-365b-3p, hsa-miR-374a-3p, hsa-miR-6787-3p, hsa-miR-133b, hsa-miR-6861-3p, hsa-miR-4438, hsa-miR-6889-3p, hsa-miR-4687-5p, hsa-miR-4735-5p, hsa-miR-186-5p, hsa-miR-6865-5p, hsa-miR-519d-3p, hsa-miR-892c-5p, hsa-miR-4637, hsa-miR-618,
hsa-miR-125b-5p, hsa-miR-7151-3p, hsa-miR-192-5p, hsa-miR-6779-5p, hsa-miR-5001-5p, hsa-miR-6832-3p, hsa-miR-888-3p, hsa-miR-548t-3p, hsa-miR-5006-3p, hsa-miR-520d-5p, hsa-miR-3937, hsa-miR-5011-3p, hsa-miR-425-5p, hsa-miR-24-3p, hsa-miR-363-5p, hsa-miR-222-3p, hsa-miR-3173-3p, hsa-miR-338-5p, hsa-miR-184, hsa-miR-4659a-3p, hsa-let-7a-2-3p, hsa-miR-6513-5p, hsa-miR-6796-5p, hsa-miR-6880-5p, hsa-miR-193a-3p,
hsa-miR-6510-5p, hsa-miR-29a-3p, hsa-miR-188-3p, hsa-miR-4446-5p, hsa-miR-6089, hsa-miR-302c-3p, hsa-miR-4436b-5p, hsa-miR-3667-3p, hsa-miR-320a-3p, hsa-miR-6747-3p, hsa-miR-17-5p, hsa-miR-455-3p, hsa-miR-4500, hsa-miR-548ao-5p, hsa-miR-7151-5p, hsa-miR-4302, hsa-miR-5192, hsa-miR-4464, hsa-miR-7111-5p, hsa-miR-6791-5p, hsa-miR-140-5p, hsa-miR-4789-3p, hsa-miR-3183, hsa-let-7i-5p, hsa-miR-324-5p,
hsa-miR-130b-5p, hsa-miR-6742-5p, hsa-miR-1307-3p, hsa-miR-4436a, hsa-miR-1827, hsa-miR-3124-3p, hsa-miR-548as-3p, hsa-miR-488-3p, hsa-miR-3689c, hsa-miR-4267, hsa-miR-6799-5p, hsa-miR-6877-3p, hsa-miR-615-3p, hsa-miR-6829-3p, hsa-miR-22-5p, hsa-miR-6128, hsa-miR-6766-5p, hsa-miR-4511, hsa-miR-8079, hsa-miR-645, hsa-miR-1911-3p, hsa-miR-4723-3p, hsa-miR-4761-5p, hsa-miR-6778-5p, hsa-miR-4640-5p,
hsa-miR-4667-3p, hsa-miR-210-3p, hsa-miR-3913-5p, hsa-miR-6131, hsa-miR-103a-3p, hsa-miR-1277-5p, hsa-miR-30e-3p, hsa-miR-450b-5p, hsa-miR-765, hsa-miR-383-3p, hsa-miR-1178-3p, hsa-miR-193a-5p, hsa-miR-32-3p, hsa-miR-4639-3p, hsa-miR-125a-3p, hsa-let-7f-5p, hsa-miR-192-3p, hsa-miR-6821-3p, hsa-miR-4510, hsa-miR-17-3p, hsa-miR-5693, hsa-miR-6794-5p, hsa-miR-26a-2-3p, hsa-miR-24-2-5p, hsa-miR-4740-3p,
hsa-miR-6855-3p, hsa-miR-7108-3p, hsa-miR-599, hsa-miR-1468-5p, hsa-miR-588, hsa-miR-34c-3p, hsa-miR-328-5p, hsa-miR-5196-3p, hsa-miR-224-5p, hsa-miR-6801-3p, hsa-miR-4770, hsa-miR-4736, hsa-miR-548s, hsa-miR-7109-5p, hsa-miR-6873-3p, hsa-miR-2116-5p, hsa-miR-3665, hsa-miR-4649-3p, hsa-miR-1976, hsa-miR-6072, hsa-miR-5583-5p, hsa-miR-4284, hsa-miR-613, hsa-miR-224-3p, hsa-miR-132-3p,
hsa-miR-548ax, hsa-miR-4294, hsa-miR-5187-3p, hsa-miR-548v, hsa-miR-6836-3p, hsa-miR-3177-5p, hsa-miR-4769-5p, hsa-miR-23b-3p, hsa-miR-4441, hsa-miR-4694-5p, hsa-miR-4778-3p, hsa-miR-7976, hsa-miR-424-5p, hsa-miR-199a-5p, hsa-miR-6781-3p, hsa-miR-450a-1-3p, hsa-miR-129-5p, hsa-miR-3160-3p, hsa-miR-323b-5p, hsa-miR-1296-5p, hsa-miR-544a, hsa-miR-5692c, hsa-miR-7-1-3p, hsa-miR-568, hsa-miR-4469,
hsa-miR-935, hsa-miR-1225-3p, hsa-miR-20b-5p, hsa-miR-4726-5p, hsa-miR-6130, hsa-miR-4692, hsa-miR-6792-3p, hsa-miR-548d-3p, hsa-miR-346, hsa-miR-7853-5p, hsa-miR-1281, hsa-miR-6727-3p, hsa-miR-6730-5p, hsa-miR-4723-5p, hsa-miR-6515-5p, hsa-miR-1260a, hsa-miR-149-3p, hsa-miR-500b-3p, hsa-miR-3129-3p, hsa-miR-676-5p, hsa-miR-6870-5p, hsa-miR-4447, hsa-miR-6741-3p, hsa-miR-4530, hsa-miR-3652,
hsa-miR-5585-3p, hsa-miR-4330, hsa-miR-4273, hsa-miR-569, hsa-miR-507, hsa-miR-298, hsa-miR-3153, hsa-miR-335-5p, hsa-miR-570-3p, hsa-miR-5685, hsa-miR-6857-3p, hsa-miR-4644, hsa-miR-6826-3p, hsa-miR-6885-3p, hsa-miR-6805-5p, hsa-miR-3148, hsa-miR-6077, hsa-miR-145-5p, hsa-miR-143-5p, hsa-miR-4691-5p, hsa-miR-4454, hsa-miR-4278, hsa-miR-3612, hsa-miR-34a-5p, hsa-miR-584-5p,
hsa-miR-520f-5p, hsa-miR-4529-5p, hsa-miR-4252, hsa-miR-4733-3p, hsa-miR-4648, hsa-miR-6836-5p, hsa-miR-4671-3p, hsa-miR-6809-3p, hsa-miR-22-3p, hsa-miR-137-3p, hsa-miR-6779-3p, hsa-miR-146a-5p, hsa-miR-4680-3p, hsa-miR-4753-3p, hsa-miR-6088, hsa-miR-1226-3p, hsa-miR-1245a, hsa-miR-1343-3p, hsa-miR-128-3p, hsa-miR-107, hsa-miR-4638-5p, hsa-miR-146a-3p, hsa-miR-4472, hsa-miR-92a-2-5p, hsa-miR-548az-3p,
hsa-let-7e-5p, hsa-miR-520b-3p, hsa-miR-3180-5p, hsa-miR-326, hsa-miR-4315, hsa-miR-429, hsa-miR-1224-5p, hsa-miR-517c-3p, hsa-miR-365a-3p, hsa-miR-15b-5p, hsa-miR-4635, hsa-miR-6794-3p, hsa-miR-1-3p, hsa-miR-16-5p, hsa-miR-2053, hsa-miR-6819-3p, hsa-miR-4713-5p, hsa-miR-6848-3p, hsa-miR-302b-3p, hsa-miR-6760-3p, hsa-miR-105-5p, hsa-miR-4799-3p, hsa-miR-548ap-3p, hsa-miR-4748, hsa-miR-6891-5p,
hsa-miR-6890-3p, hsa-miR-34c-5p, hsa-miR-125a-5p, hsa-miR-218-1-3p, hsa-miR-30b-5p, hsa-miR-206, hsa-miR-33b-5p, hsa-miR-526b-5p, hsa-miR-3689d, hsa-miR-6810-3p, hsa-miR-4690-3p, hsa-miR-4793-5p, hsa-miR-6786-3p, hsa-miR-4774-3p, hsa-miR-200a-3p, hsa-miR-4716-3p, hsa-miR-1292-5p, hsa-miR-6742-3p, hsa-miR-4720-5p, hsa-miR-6499-3p, hsa-miR-4764-5p, hsa-miR-30b-3p, hsa-miR-3074-5p, hsa-miR-767-5p, hsa-miR-6513-3p,
hsa-miR-4793-3p, hsa-miR-4498, hsa-miR-6749-3p, hsa-miR-1255a, hsa-miR-490-5p, hsa-miR-98-5p, hsa-miR-892b, hsa-miR-573, hsa-miR-6081, hsa-miR-548ar-3p, hsa-miR-548az-5p, hsa-miR-1537-5p, hsa-miR-136-5p, hsa-miR-10b-3p, hsa-miR-122-5p, hsa-miR-10b-5p, hsa-miR-6838-5p, hsa-miR-3621, hsa-miR-4704-3p, hsa-miR-3976, hsa-miR-3692-5p, hsa-miR-101-3p, hsa-miR-6844, hsa-miR-887-5p, hsa-miR-4695-5p,
hsa-miR-8071, hsa-miR-543, hsa-miR-1233-5p, hsa-miR-4292, hsa-miR-6785-5p, hsa-miR-5692a, hsa-miR-3944-5p, hsa-miR-6127, hsa-miR-4418, hsa-miR-4801, hsa-let-7a-5p, hsa-miR-6875-3p, hsa-miR-124-3p, hsa-miR-7-5p, hsa-miR-99a-3p, hsa-miR-3152-5p, hsa-miR-33b-3p, hsa-miR-498-5p, hsa-miR-2276-3p, hsa-miR-548x-3p, hsa-miR-550a-5p, hsa-miR-1260b, hsa-miR-4716-5p, hsa-miR-592, hsa-miR-4653-5p,
hsa-miR-6867-5p, hsa-miR-6832-5p, hsa-miR-1909-3p, hsa-miR-3689a-3p, hsa-miR-7849-3p, hsa-miR-582-5p, hsa-miR-29b-3p, hsa-miR-520d-3p, hsa-miR-4326, hsa-miR-2116-3p, hsa-miR-365b-5p, hsa-miR-548am-3p, hsa-miR-660-3p, hsa-miR-15a-5p, hsa-miR-3136-5p, hsa-miR-3609, hsa-miR-6795-5p, hsa-miR-548f-3p, hsa-miR-6887-3p, hsa-miR-4731-5p, hsa-miR-33a-5p, hsa-miR-1249-5p, hsa-miR-301a-5p, hsa-miR-185-5p, hsa-miR-548ay-3p,
hsa-miR-20a-5p, hsa-miR-1271-3p, hsa-miR-5196-5p, hsa-miR-500a-3p, hsa-miR-7150, hsa-miR-30a-3p, hsa-miR-550b-2-5p, hsa-miR-138-5p, hsa-miR-5000-3p, hsa-miR-519e-3p, hsa-miR-593-3p, hsa-miR-3934-3p, hsa-miR-6859-5p, hsa-miR-511-3p, hsa-miR-200b-3p, hsa-miR-134-3p, hsa-miR-30d-3p, hsa-miR-542-5p, hsa-miR-375-3p, hsa-miR-532-3p, hsa-miR-6726-5p, hsa-miR-8077, hsa-miR-7845-5p, hsa-miR-3125, hsa-miR-1910-3p,
hsa-miR-126-3p, hsa-miR-7977, hsa-miR-6882-3p, hsa-miR-4686, hsa-miR-6827-5p, hsa-miR-9-5p, hsa-miR-6895-3p, hsa-miR-650, hsa-miR-4732-3p, hsa-miR-623, hsa-miR-630, hsa-miR-6733-5p, hsa-miR-6090, hsa-miR-520c-3p, hsa-miR-6796-3p, hsa-miR-133a-5p, hsa-miR-557, hsa-miR-200c-3p, hsa-miR-3190-5p, hsa-miR-628-5p, hsa-miR-6754-5p, hsa-miR-2355-5p, hsa-miR-8052, hsa-miR-155-3p, hsa-miR-8064,
hsa-miR-6841-3p, hsa-miR-5692b, hsa-miR-6852-5p, hsa-miR-130a-3p, hsa-miR-6783-3p, hsa-miR-940, hsa-miR-4300, hsa-miR-567, hsa-miR-6760-5p, hsa-miR-875-5p, hsa-miR-3127-5p, hsa-miR-888-5p, hsa-miR-6769b-5p, hsa-miR-6788-5p, hsa-miR-4755-3p, hsa-miR-3157-5p, hsa-miR-558, hsa-miR-943, hsa-miR-6732-5p, hsa-miR-211-3p, hsa-miR-519c-3p, hsa-miR-29c-3p, hsa-miR-8084, hsa-miR-6798-5p, hsa-miR-100-5p,
hsa-miR-190a-3p, hsa-miR-6787-5p, hsa-miR-199a-3p, hsa-miR-6731-5p, hsa-miR-129-2-3p, hsa-miR-3202, hsa-miR-4485-5p, hsa-miR-7847-3p, hsa-miR-99b-3p, hsa-let-7c-5p, hsa-miR-6891-3p, hsa-miR-193b-3p, hsa-miR-6780a-5p, hsa-miR-7703, hsa-miR-8055, hsa-miR-1-5p, hsa-miR-7854-3p, hsa-miR-6745, hsa-miR-4751, hsa-miR-342-3p, hsa-miR-26a-1-3p, hsa-miR-205-5p, hsa-miR-202-3p, hsa-miR-633, hsa-miR-133a-3p,
hsa-miR-6511a-5p, hsa-miR-335-3p, hsa-miR-761, hsa-miR-486-3p, hsa-miR-1224-3p, hsa-miR-329-5p, hsa-miR-1208, hsa-miR-555, hsa-miR-6831-5p, hsa-miR-6790-3p, hsa-miR-663a, hsa-miR-517a-3p, hsa-miR-1237-3p, hsa-miR-548a-3p, hsa-miR-4430, hsa-miR-3689b-3p, hsa-miR-181a-5p, hsa-miR-891a-3p, hsa-miR-6071, hsa-miR-3916, hsa-miR-564, hsa-miR-3620-3p, hsa-miR-146b-3p, hsa-miR-3165, hsa-miR-1270,
hsa-miR-6756-5p, hsa-miR-3184-5p, hsa-miR-3151-5p, hsa-miR-6879-3p, hsa-miR-502-5p, hsa-miR-1908-5p, hsa-miR-6734-3p, hsa-miR-8066, hsa-miR-4506, hsa-miR-31-5p, hsa-miR-381-5p, hsa-miR-6507-5p, hsa-miR-6769a-5p, hsa-miR-526b-3p, hsa-miR-2682-3p, hsa-miR-6740-3p, hsa-miR-4781-5p, hsa-miR-7152-5p, hsa-miR-431-5p, hsa-miR-6769b-3p, hsa-miR-3199, hsa-miR-5591-5p, hsa-miR-6758-5p, hsa-miR-2113, hsa-miR-548j-3p,
hsa-miR-296-5p, hsa-miR-34b-3p, hsa-miR-548t-5p, hsa-miR-642a-5p, hsa-miR-3680-3p, hsa-miR-4999-5p, hsa-miR-6756-3p, hsa-miR-25-3p, hsa-miR-301b-5p, hsa-miR-506-5p, hsa-miR-371a-3p, hsa-miR-204-5p, hsa-miR-302a-3p, hsa-miR-140-3p, hsa-miR-532-5p, hsa-miR-3187-3p, hsa-miR-1273h-5p, hsa-miR-6870-3p, hsa-miR-93-3p, hsa-miR-4719, hsa-miR-3182, hsa-miR-7110-3p, hsa-miR-8485, hsa-miR-6129, hsa-miR-27a-5p,
hsa-miR-6132, hsa-miR-21-5p, hsa-miR-642a-3p, hsa-miR-5010-5p, hsa-miR-4269, hsa-miR-6079, hsa-miR-134-5p, hsa-miR-106a-5p, hsa-miR-6861-5p, hsa-miR-365a-5p, hsa-miR-1255b-5p, hsa-miR-9500, hsa-miR-6843-3p, hsa-miR-3622b-5p, hsa-let-7b-5p, hsa-miR-6893-5p, hsa-miR-3663-5p, hsa-miR-597-5p, hsa-miR-3135a, hsa-miR-5582-3p, hsa-miR-4533, hsa-miR-30c-5p, hsa-miR-148a-3p, hsa-miR-670-3p, hsa-miR-3119,
hsa-miR-99a-5p, hsa-miR-187-5p, hsa-miR-4673, hsa-miR-372-3p, hsa-miR-26a-5p, hsa-miR-3672, hsa-miR-6739-5p, hsa-miR-1915-5p, hsa-miR-4513, hsa-miR-548e-5p, hsa-miR-10a-5p, hsa-miR-6883-3p, hsa-miR-3122, hsa-miR-2861, hsa-miR-582-3p, hsa-miR-27a-3p, hsa-miR-3927-3p, hsa-miR-23b-5p, hsa-miR-4683, hsa-miR-6892-3p, hsa-miR-5681a, hsa-miR-218-5p, hsa-miR-1183, hsa-miR-26b-5p, hsa-miR-4439,
hsa-miR-373-3p, hsa-miR-490-3p, hsa-miR-2681-5p, hsa-miR-4514, hsa-miR-5089-5p, hsa-miR-6134, hsa-miR-6795-3p, hsa-miR-6808-5p, hsa-miR-6773-3p, hsa-miR-939-3p, hsa-miR-221-5p, hsa-miR-6778-3p, hsa-miR-522-3p, hsa-miR-23a-5p, hsa-miR-5190, hsa-miR-548b-3p, hsa-miR-6887-5p, hsa-miR-4668-5p, hsa-miR-6759-3p, hsa-miR-4799-5p, hsa-miR-7106-5p, hsa-miR-301b-3p, hsa-miR-5588-5p, hsa-miR-106b-5p, hsa-miR-6868-3p,
hsa-miR-6797-5p, hsa-miR-4722-3p, hsa-miR-24-1-5p, hsa-miR-6739-3p, hsa-miR-505-3p, hsa-miR-4308, hsa-miR-379-5p, hsa-miR-520e-3p, hsa-miR-4277, hsa-miR-6504-3p, hsa-miR-4435, hsa-miR-6744-5p, hsa-miR-130b-3p, hsa-miR-561-5p, hsa-miR-649, hsa-miR-4427, hsa-miR-503-5p, hsa-miR-4701-5p, hsa-miR-519a-3p, hsa-miR-574-5p, hsa-miR-550a-3-5p, hsa-miR-4747-5p, hsa-miR-27b-3p, hsa-miR-4643, hsa-miR-3140-3p,
hsa-miR-3161, hsa-miR-548ah-5p, hsa-miR-8075, hsa-miR-4645-5p, hsa-miR-5584-3p, hsa-miR-4728-5p, hsa-miR-4659b-3p, hsa-miR-4755-5p, hsa-miR-515-3p, hsa-miR-221-3p, hsa-miR-4790-5p, hsa-miR-762, hsa-miR-4731-3p, hsa-miR-216a-5p, hsa-miR-6748-5p, hsa-miR-642b-3p, hsa-miR-4525, hsa-miR-211-5p, hsa-miR-149-5p, hsa-miR-223-5p, hsa-miR-4275, hsa-miR-122-3p, hsa-miR-1246, hsa-miR-541-3p, hsa-miR-195-5p,
hsa-miR-4677-5p, hsa-miR-3135b, hsa-miR-6730-3p, hsa-miR-6815-5p, hsa-miR-3924, hsa-miR-5589-5p, hsa-miR-5189-3p, hsa-miR-5008-5p, hsa-miR-6885-5p, hsa-miR-6751-3p, hsa-miR-4306, hsa-miR-454-5p, hsa-miR-4451, hsa-miR-4474-5p, hsa-miR-548aa, hsa-miR-5680, hsa-miR-423-5p, hsa-miR-4508, hsa-miR-4492, hsa-miR-6736-3p, hsa-miR-1304-3p, hsa-miR-371b-3p, hsa-miR-155-5p, hsa-miR-19a-3p, hsa-miR-219a-5p,
hsa-miR-92a-3p, hsa-miR-6506-5p, hsa-miR-6895-5p, hsa-miR-6825-5p, hsa-miR-30c-1-3p, hsa-miR-548ah-3p, hsa-miR-4654, hsa-miR-93-5p, hsa-miR-3116, hsa-miR-99b-5p, hsa-miR-6814-5p, hsa-miR-6807-5p, hsa-miR-139-5p, hsa-miR-296-3p, hsa-miR-6791-3p, hsa-miR-19b-1-5p, hsa-miR-4718, hsa-miR-524-5p, hsa-miR-512-3p, hsa-miR-6864-3p, hsa-miR-6722-3p, hsa-miR-4772-3p, hsa-let-7g-3p, hsa-miR-181b-5p, hsa-miR-661,
hsa-miR-6851-5p, hsa-miR-504-3p, hsa-miR-7844-5p, hsa-miR-4458, hsa-miR-619-5p, hsa-miR-297, hsa-let-7d-5p, hsa-miR-4473, hsa-miR-7851-3p, hsa-miR-3121-5p, hsa-miR-378a-5p, hsa-miR-548ae-3p, hsa-miR-3908, hsa-miR-139-3p, hsa-miR-484, hsa-miR-302d-3p, hsa-miR-135a-5p, hsa-miR-3619-5p
